# PMC11076692__F1

Organism: Homo sapiens
Source: Harmonizome dataset PFOCR Pathway Figure Associations 2024
Set type: pathway
Association: protein-pathway associations extracted from figures in published literature
Measurement: association by literature curation

Genes and mechanisms of sex determination (Pathway Figure Optical Character Recognition, )

Genes (15):
- CBX2 (chromobox 2)
- CTNNB1 (catenin beta 1)
- DMRT1 (doublesex and mab-3 related transcription factor 1)
- EMX2 (empty spiracles homeobox 2)
- FGF9 (fibroblast growth factor 9)
- FGFR2 (fibroblast growth factor receptor 2)
- FOXL2 (forkhead box L2)
- GATA4 (GATA binding protein 4)
- LHX9 (LIM homeobox 9)
- NR2F2 (nuclear receptor subfamily 2 group F member 2)
- NR5A1 (nuclear receptor subfamily 5 group A member 1)
- SOX10 (SRY-box transcription factor 10)
- SOX9 (SRY-box transcription factor 9)
- SRY (sex determining region Y)
- WT1 (WT1 transcription factor)

Study: PMC11076692
Link: https://pfocr.wikipathways.org/figures/PMC11076692__F1.html
